Phenotype: occipital bossing
Species: Mus musculus
Database: Mouse Genome Informatics, Mammalian Phenotype annotations of single-gene genotypes
Description: an area of marked prominence or protrusion in the occipital region at the back of the skull
Identifier: MP:0030264
Synonyms: bossing of the occipital bone
Parent terms: is a abnormal occipital bone morphology; is a cranial bossing

Genes whose perturbation gives this phenotype (1):
- Ltbp3 (latent transforming growth factor beta binding protein 3): Ltbp3<tm1Bdvc>/Ltbp3<tm1Bdvc> PMID:12379497
